phosphoglycerate dehydrogenase activity
Macaca mulatta, Gene Ontology annotations

Catalysis of the reaction: 3-phosphoglycerate + NAD+ = 3-phosphohydroxypyruvate + NADH + H+.

Identifier: GO:0004617
Parent terms: is a oxidoreductase activity, acting on the CH-OH group of donors, NAD or NADP as acceptor
Aspect: molecular function
Evidence codes: IBA biological aspect of ancestor; IEA electronic annotation

Genes annotated directly (1):
- PHGDH (phosphoglycerate dehydrogenase): enables, IEA; IBA
